microRNA set: S100A8
Species: Homo sapiens
Database: miEAA, miRTarBase mature

microRNAs (3):
hsa-miR-125b-5p, hsa-miR-24-3p, hsa-miR-98-5p
